InterPro Predicted Protein Domain Annotations
Organism: Homo sapiens
Source: Harmonizome
Protein domains predicted for gene products based on sequence similarity to known domain signatures

ASXL1 (ASX-like protein 1)
GPBP1, GPBP1L1 (Vasculin family)
ACACA, ACACB, MCCC2, PCCB (Acetyl-coenzyme A carboxyltransferase, N-terminal)
GNL2 (Nucleolar GTP-binding protein 2, N-terminal domain)
ALDH1L1, ALDH1L2, MTFMT (Formyl transferase, C-terminal)
SOD2 (Manganese/iron superoxide dismutase, binding site)
CD68, LAMP1, LAMP2 (Lysosome-associated membrane glycoprotein, conserved site)
CYP2B6 (Cytochrome P450, E-class, group I, CYP2B-like)
ADSL, ASL, FH (Fumarate lyase family)
OXSM (3-oxoacyl-[acyl-carrier-protein] synthase 2)
EPB41, EPB41L1, EPB41L2, EPB41L3 (Band 4.1 protein)
GCH1 (GTP cyclohydrolase I)
STOML3 (Stomatin-like protein 3)
RPS24 (Ribosomal S24e conserved site)
BRF1 (Brf1, TBP-binding domain)
FADS1, FADS2, FADS3 (Fatty acid/sphingolipid desaturase)
TMEM71 (TMEM71 protein family)
TRAPPC11 (Foie gras liver health family 1)
PGM1, PGM2, PGM2L1, PGM3, PGM5 (Alpha-D-phosphohexomutase, C-terminal)
LAS1L (Las1-like)
CAB39, CAB39L (Mo25-like)
DBH, NLRP11, PAM (Copper type II, ascorbate-dependent monooxygenase, histidine-cluster-1 conserved site)
ZFC3H1 (Putative zinc-finger domain)
PIGY (Phosphatidylinositol N-acetylglucosaminyltransferase subunit Y)
AARS1, AARS2 (Alanine-tRNA ligase, class IIc)
DYNC2H1 (Cytoplasmic dynein 2 heavy chain 1)
CDADC1, DCTD (Deoxycytidylate deaminase-related)
CCDC88C (Protein Daple)
FMR1, FXR1, FXR2 (Fragile X mental retardation protein family)
RPS3 (Ribosomal protein S3, eukaryotic/archaeal)
